Organism: Homo sapiens
Source: ChEA3, Enrichr query co-occurrence library
Content: the 300 genes that most often appear with the factor in gene lists submitted for enrichment analysis

Co-occurring genes (299):
PXDN, EGR1, BHLHE40, NCOA3, COL5A1, COL1A1, DDR2, HHAT, CCN1, HOOK2, FGFR1, PMEPA1, SMIM29, FSTL1, FOS, FN1, ITM2C, ID3, SPARC, THBS1, DDIT4, TIMP2, VEGFA, FSCN1, TIMP3,
COL4A2, LOXL2, DUSP12, GADD45B, HSPG2, VIM, PTP4A3, CDKN1A, CCND1, VASN, CCN2, SERPINH1, GDF15, SULF2, LRIG1, MRC2, DLEC1, JUNB, COL4A1, EFEMP2, KLF4, AMOTL2, TINAGL1, AURKB, COL6A2,
TNS1, TAGLN, SOCS3, DPYSL2, JUN, SOX4, FBN1, COL6A1, IER3, LAMA5, CELSR1, ID1, COL18A1, COL1A2, IGFBP3, PDLIM7, ZFP36L1, IGFBP7, TPM1, FOSL2, PKN1, CAVIN1, GATD3, NUAK1, VCAN,
MYC, DUSP6, HIC1, NR4A1, HSPB1, SYNPO, AHNAK, TNS3, KLF6, MMP2, ANTXR1, CXXC5, MLF2, AKAP12, FZD2, NFIX, EPHA2, AGRN, TGFB1I1, FLNA, PCOLCE, SERPINE1, ZFHX3, LGALS1, NOTCH3,
COL5A2, CYP1B1, SMAD7, MRTFA, LOXL1, ATF3, GSN, ERRFI1, LTBP4, AXL, ADAMTS1, LTBP2, SERPINB8, NIBAN2, NR2F2, PLK2, CCDC80, LTBP3, IGFBP4, C1D, IGFBP5, CREB3L1, TNFRSF12A, ID2, FANCA,
CTDSP2, RARA, GLI2, TGFB2, TNC, PLAU, RARG, MCAM, COL3A1, MYL9, DNPEP, CSF1, HTRA1, SMAD3, EGR2, TGFBI, PDGFRB, BCL3, HOOK1, MMP14, NAV1, SGK1, FBLN2, COL12A1, SOX9,
CRIP2, MN1, AEBP1, HEG1, EPAS1, SERPINE2, CNTN1, PRSS23, MELTF, TGM2, ARHGEF17, JUP, TUBA1A, MYLK, GEM, CDH11, EMP1, GJA1, EFNB2, KIRREL1, PLPP3, ZFP36, ITGA3, COL16A1, KANK2,
LPAR1, NRP1, SCARA3, NCOR2, PRNP, GSE1, SERPINF1, MXRA8, NDRG1, UNC5B, ACTA2, S100A6, PLEC, CXCL12, MYADM, BGN, FZD7, ANGPTL2, NFIB, TRAF3, RAB34, LAMC1, NID1, DDR1, BCAT2,
PALLD, BCL9L, TNFAIP2, DPYSL3, GAS6, BCAR1, COL6A3, TCF7L1, ETS1, DDAH2, BTG2, MAFF, JAG1, PDGFC, F2R, GPC1, PALM, PLXNB2, GADD45A, PLOD2, RHOB, LOX, NOTCH1, PLXND1, CDKN1C,
IER2, MGLL, NFIC, ADAMTS2, SH3PXD2A, CALD1, TGFB1, MYOF, PTPRF, CAV1, TNFAIP3, LTBP1, FLNB, MAFB, PHLDA1, PIM3, IRS1, SPHK1, ARL4C, JUND, IGF1R, EFEMP1, CKB, ANGPTL4, APOE,
AJUBA, RAB31, CD9, ADM, PHLDB2, MAP1B, LMNA, CXCL10, TTYH3, IRF1, FRMD6, SLC2A1, PDGFB, TNS2, DKK3, ADGRG1, KLF2, HMOX1, PCDHB16, CDC42EP1, FLNC, NELL2, PRRX1, LHFPL6, BMP1,
ACTN1, PGF, ZFP36L2, AHDC1, RBPMS, CHST11, TRIM47, CNN3, PDGFA, EHD2, FADS1, GLI3, TCF7L2, PLPPR3, ZYX, PLAUR, GFPT2, ICAM1, DBN1, NES, CNN2, PDGFRA, NAV2, CRISPLD2

Transcription factor: GLIS2 (GLIS family zinc finger 2)
